microRNA set: response to nutrient
Species: Homo sapiens
Database: miEAA, miRPathDB GO Biological process mature

microRNAs (15):
- hsa-miR-127-3p
- hsa-miR-4272
- hsa-miR-574-3p
- hsa-miR-29a-3p
- hsa-miR-206
- hsa-miR-29b-3p
- hsa-miR-29c-3p
- hsa-miR-138-5p
- hsa-miR-204-5p
- hsa-miR-200a-3p
- hsa-miR-34a-5p
- hsa-miR-6789-5p
- hsa-miR-155-5p
- hsa-miR-146a-5p
- hsa-miR-199a-3p
